Compound: dydrogesterone
Species: Homo sapiens
Database: DSigDB
Evidence: approved drug, PubChem bioassay activity

Targets (5):
- AR (androgen receptor): Ratio Potency (uM) 0.203708 uM; Ratio Potency (uM) 0.438876 uM; Potency 9.0226 uM
- NFE2L2 (NFE2 like bZIP transcription factor 2): Potency 13.3322 uM; Ratio Potency (uM) 18.8322 uM
- NR3C1 (nuclear receptor subfamily 3 group C member 1): Ratio Potency (uM) 0.775067 uM; Potency 1.8156 uM
- PGR (progesterone receptor)
- TDP1 (tyrosyl-DNA phosphodiesterase 1): Potency 0.5701 uM; Potency 12.9953 uM; Potency 14.581 uM
